microRNA set: ceramide translocation (GO:0099040)
Species: Mus musculus
Database: miEAA, GO Annotations indirect mature

microRNAs (1):
- mmu-miR-30a-5p
